Organism: Homo sapiens
Source: Harmonizome dataset Biocarta Pathways
Set type: pathway
Association: protein-pathway associations from curated pathways
Measurement: association by literature curation

Genes (21):
- TRAF6 (TNF receptor associated factor 6)
- TAB1 (TGF-beta activated kinase 1 (MAP3K7) binding protein 1)
- IKBKB (inhibitor of nuclear factor kappa B kinase subunit beta)
- MAP3K1 (mitogen-activated protein kinase kinase kinase 1)
- MAP4K4 (mitogen-activated protein kinase kinase kinase kinase 4)
- MAP3K7 (mitogen-activated protein kinase kinase kinase 7)
- NFKB1 (nuclear factor kappa B subunit 1)
- MYD88 (MYD88 innate immune signal transduction adaptor)
- TNF (tumor necrosis factor)
- TRADD (TNFRSF1A associated via death domain)
- NFKBIA (NFKB inhibitor alpha)
- TNFRSF1A (TNF receptor superfamily member 1A)
- RIPK1 (receptor interacting serine/threonine kinase 1)
- IRAK1 (interleukin 1 receptor associated kinase 1)
- FADD (Fas associated via death domain)
- IL1A (interleukin 1 alpha)
- IKBKG (inhibitor of nuclear factor kappa B kinase regulatory subunit gamma)
- IL1R1 (interleukin 1 receptor type 1)
- RELA (RELA proto-oncogene, NF-kB subunit)
- CHUK (component of inhibitor of nuclear factor kappa B kinase complex)
- TLR4 (toll like receptor 4)

Gene list: nf-kb signaling pathway
Link: http://cgap.nci.nih.gov/Pathways/BioCarta/h_nfkbPathway
